# bis(5'-adenosyl)-pentaphosphatase activity

Organism: Canis lupus familiaris
Source: Gene Ontology annotations
Aspect: molecular function
Evidence codes: IEA electronic annotation

Catalysis of the reaction: P1-P6-bis(5'-adenosyl) pentaphosphate + H2O = AMP + adenosine 5'-tetraphosphate.

Genes annotated directly (3):
- NUDT4 (nudix hydrolase 4): enables, IEA
- NUDT3 (nudix hydrolase 3): enables, IEA
- LOC119879134 (diphosphoinositol polyphosphate phosphohydrolase 3-beta): enables, IEA

Identifier: GO:0034432
Synonyms: AP(5)A hydrolase activity; AP-5-A hydrolase activity; AP5A hydrolase activity; Ap5a pyrophosphohydrolase activity; diadenosine 5',5'''-P1,P6-pentaphosphate hydrolase activity
Parent terms: is a pyrophosphatase activity
